Short-Rib Thoracic Dysplasia 20 with Polydactyly
Homo sapiens, Rat Genome Database disease ontology annotations

Identifier: DOID:9003056
Synonyms: SRTD20
Parent terms: is a asphyxiating thoracic dystrophy
Evidence codes: IAGP association of genotype and phenotype

Genes annotated directly (2):
- INTU (inturned planar cell polarity protein): IAGP from ClinVar; IAGP from OMIM; IAGP from ClinVar PMID:25741868
- WDR35 (WD repeat domain 35): IAGP from ClinVar PMID:25741868
